ZNF512 (zinc finger protein 512)
Homo sapiens, ChEA3 tissue library, adipose

Content: genes co-expressed with the factor in samples of this tissue

Co-expressed genes (300):
LRRC7, MS4A15, RP11-382B18.5, AC016582.2, ACSM4, RP11-303G3.6, CTD-2313N18.7, RP11-119J18.1, ANTXRLP1, ENPP7P3, RP11-392E22.5, SIGLEC22P, CTC-295J13.3, RNASE7, GLUD1P6, RP11-672F9.1, RP11-508N22.9, ZNF705A, PFN1P4, AC144568.4, TRGV1, HCG22, RP11-84A14.6, FAM25A, IFITM4P,
CEACAM20, INHCAP, RP11-157L3.6, C3orf85, RP11-213G2.1, ALPI, PPP1R2P1, UGT2B17, DEFB109B, SPINK7, PGBD4P3, CTD-2285G11.1, NBPF5P, PRSS51, RP11-402G3.5, CPLX3, GRM5, SLC39A12, CYP4A26P, ACMSD, RP11-403P17.5, AF001550.9, MRPL42P4, RP11-343C2.7, RP11-369J21.13,
CEP164P1, RP11-157F24.1, SPDYE18, RP3-465N24.5, RPS21P4, RP11-403I13.9, RP11-474N8.9, PARP4P3, FAM3D, RP11-403I13.4, MRPL35P3, KRTAP5-2, HSFY2, DEFB109A, RP11-586K12.13, AC007272.3, BRINP3, GLUD1P2, RP11-404P21.9, LGALS9DP, RP11-848G14.2, PFN1P3, CYP4A27P, DPPA2P4, RP11-123K3.4,
RP11-77K12.5, OR6F1, CALML3, SERTM2, CLCA4, FAM187B2P, CLVS2, GPR79P, BP-2171C21.2, RP11-193F5.4, PPP1R2, AC009120.3, RP11-113C12.4, RP11-15B24.3, UBE2L2, NUP210P3, RP11-6B6.3, RP11-402G3.3, PFN1P6, AGAP13P, RP11-605P22.1, APOA4, ARSLP1, RP11-433C9.3, RP11-885B4.2,
RFPL1, ZCCHC12, AC004381.8, OR52H2P, PCBP2, RP11-613H2.1, YTHDF3, CD99P1, RP13-210D15.4, ENPP7P4, SI, CTD-2207L17.1, KCNK4, COX7BP2, ANKRD18CP, RP11-248C1.3, MIPEPP3, ANKRD62P1, PTMAP4, CFAP47, CDH9, RP11-64D22.5, FAM238A, HNRNPA1P7, RPL7P42,
RP11-23J9.6, VPS11, CHRM1, DEFA6, CTXN2, DUXAP8, ZNF705EP, AC000095.12, AP005242.1, RFPL2, FSTL5, OR8T1P, RP11-506K19.1, CTD-2104P17.1, LILRA4, RP1-37E16.12, DASS-23B5.1, PDE4DIPP4, XX-FW81066F1.2, AC005779.2, CTD-2666L21.1, RP11-23J9.7, MGAM2, RAB40AL, ENPP7P1,
ERLEC1P1, RP11-741G21.1, FAM25BP, PTP4A1P6, CCDC196, RP4-614O4.11, DEFB109D, RP11-454P7.3, SPTLC1P1, SCAMP1, AC025263.3, HMGN2P38, ZP3RP, RP11-330M2.4, RP3-391O22.3, RP13-210D15.9, ACSM5P1, CTD-2547E10.6, RP5-937E21.8, RP11-1223D19.2, KRT18P12, RP11-795F19.5, ANOS2P, GIMD1, NUS1P2,
EEF1DP2, TRGV3, CR848007.2, SERPINA15P, RPS10P14, DEFB131A, RP11-553K23.2, AC073464.7, RP11-343C2.9, RP11-204M4.2, CSPG4P5, HMGN2P27, CDX1, CA7, AC007875.2, UPK1A, LCT, TRIM31, RP11-55J15.2, CYP4F25P, RP11-407P15.1, RP11-1223D19.1, AC007228.8, DDN, TPTE2P5,
GLYCAM1, TRIM26BP, LY6D, TDH, KCNJ4, CKS1BP7, SMIM2, OR3A3, NDP, FAM91A3P, ALPP, RP11-182J1.14, RPSAP41, UGT2B7, XXBAC-BPG181B23.6, GCSHP3, LINC00674, RNY4P13, CATSPERZ, KIZ, TMEM238L, SMURF2P1, ZNF550, AC092835.2, RPL23AP1,
UBE2Q2P6, AC055876.1, MBL3P, SRP54-AS1, RP11-815J4.6, SLC17A6, RPL23AP64, RP11-119D9.4, OR2A4, PPIEL, RP11-697N18.3, LA16C-60H5.7, BMS1P7, CCDC192, RNASE3, RP11-401E9.3, PPP1R2P4, RP11-262H14.11, TRGV2, CCL27, ENPP7P2, CCDC175, AC096579.13, RP4-533D7.3, AKR1C8,
HMGB3P20, CAPN3, AC007389.1, RP11-58C22.1, PPP1R2P2, RP11-322N21.2, LDC1P, OR51B5, MRPS31P4, CH17-270A2.2, RP11-403F21.4, SMIM10L2A, C11orf97, RP11-307N16.6, EVX1, RPL23AP34, CIMIP6, RPL13P6, AC129778.2, RPL23AP51, GLUD1P3, RP3-511B24.5, RP11-425L10.1, RP11-74C1.2, CTNNA2,
RPL23AP11, WASHC2FP, STRIP1, FAM91A1, RP11-763B22.3, BMS1P4, AF011889.5, RP11-481L19.3, RP11-145E5.5, SLC25A24P1, RNASE2, RSU1P2, RP11-50E11.2, LYPD8, BMS1P17, LMAN1L, PKD1L3, MICE, C3orf86P, UBXN8, RP11-392E22.9, GPR61, ANKFN1, ATE1OSP, TMEM191B
